Gene list: PMC4395386-pone.0123979.s002.xlsx-Up shpkp3-2-GeneSymbol
Species: Homo sapiens
Database: Enrichr library Rummagene signatures
Study: PMC4395386
Set type: gene sets mined from supplementary tables of open-access papers
Resource: https://rummagene.com/

Labelled up (1272):
PDZK1IP1, ACSS2, SLC12A4, KIFC3, POU5F1, PDP1, SUPT3H, AGTPBP1, VXN, GJC1, PTTG1IP, JAG2, HES5, PSPC1, DUSP2, UBE2E2, PHGDH, WDR59, MSMO1, NOXO1, RMP64, FLNB, PRICKLE1, TSNAXIP1, PDLIM1,
BTN2A2, GSTO2, ARHGAP4, MTMR11, ASGR1, TMEM42, MAP6, GPSM3, AURKB, IL4I1, PROSER2, PAIP2B, RAD17, TRAF1, GDPD5, KLHL24, BIK, SLCO4A1, GPR68, PCK2, SLC41A2, SIM2, CYP2U1, CYP27B1, ZNF296,
ALOX12, IGF2BP2, MKS1, GSDMD, PPP4R4, DHODH, CD22, GART, DALRD3, APOBEC3B, DDX28, ANO9, LYPD5, UTP14A, ANKRD13B, KRTAP2-3, NT5E, FAM90A13, CTAGE9, EXOSC5, ARHGEF16, AKR1E2, FAM90A15, CDKL1, PAPLN,
HIC1, INHBA, TTC17, SLCO1B3, GLS2, MLH3, PLB1, KCNK5, GIT2, THSD1, KRTAP2-2, DRC10, PLD3, CAPN1, LIG3, SYNRG, RHEBL1, OCLN, LRG1, TRADD, MRE11, SHKBP1, RASGRP2, PRB2, IRF5,
CD274, HORMAD1, SEMA7A, GCDH, CTAGE8, XYLT2, KLRC2, AFAP1L2, EPB41L5, NFKBID, GPR160, CHD7, CDCP1, LDHD, RALGDS, MDC1, ACSL1, SIPA1L1, N4BP3, RIPK2, PLD1, GAS7, ISYNA1, GBP1, ROBO1,
IFT88, SDC4, ZNF516, NFAT5, ARVCF, NEDD4L, FAM241B, POFUT3, COL6A2, GPBP1, KRT86, ATPAF2, TMPRSS3, SAMD4A, ZBTB20, APOL3, AGAP2, KLHL3, ABTB3, MXI1, TRANK1, CDC42BPG, SIPA1, TTBK2, FAM90A16,
ESRP2, METTL25B, PHF20L1, NAPRT, AASS, SORBS1, POP4, DENND2D, MAP7D3, SLC22A15, ICA1, NEURL1, ISM1, AFAP1L1, TGFB2, NUAK2, SDS, AGRN, CLASRP, FAM90A1, KRT14, ZSWIM7, FAM90A9, PFDN2, USP32,
ALDH6A1, CES2, WNT7A, PTPRR, CDH1, TAP1, ARHGEF1, N4BP2L2, SYT17, LST1, CAB39, BCKDHA, CATSPER1, PPL, F11R, SGMS2, ZNRF1, BEX1, RLN2, FAM90A26, REPS2, CALB2, FAM90A12, CXCL6, SH3GL3,
PABPC1L, FCSK, GAB2, ECE1, RAB4B, P2RY2, GGTLC1, TGM2, BTN2A1, NAE1, GBP3, RAB17, RAB4A, H3C15, SLC37A2, HCLS1, SLC52A3, LPAR5, MB, FGFBP1, FCGRT, BEX2, OR2A12, EHD4, PLA2G4B,
OXCT2, AFMID, KATNB1, MIF4GD, GNA13, PSTPIP1, PYGM, MMP7, FXYD5, CYP2S1, OR2A7, INHBB, TRIO, DNAJC7, NUPR1, PRH2, IFNAR2, IRAK2, BIRC3, APOBEC3F, SAV1, FLII, TMC8, LHPP, MAPKBP1,
NOB1, GJA3, SENP6, CDIP1, SARS2, BCL2A1, CFB, FAM90A17, SLCO2A1, WNT4, SAA2, RPSA, PVR, WTIP, DENND2A, TPCN1, ICAM1, TRAF2, MDN1, PLAUR, KDM7A, TGFBR3, SETD4, TBCB, PRPF40B,
LSR, ANKRD6, SIPA1L3, RNF125, KCNMB4, FBXL20, NRARP, HSF4, FUT1, FAM234B, TBCCD1, SPTLC2, MMP9, SAA1, LRRK1, SLC25A37, SMCO4, LAPTM5, PRKX, GRB7, EPHX4, SLC35G2, RHOV, PTK2B, NLRP5,
USP43, CSTA, CEBPA, TSPAN15, POLQ, ZFHX3, FBL, SLC2A6, DNAH5, ANXA3, NEURL3, CTSF, CCDC97, ADGRV1, CYP2R1, CKMT1A, ERMP1, ZNF185, ALDH5A1, TAF4B, GPC6, CSF2, BATF2, ABCG1, NEK3,
NIBAN1, JCAD, TRIM37, ARHGEF2, PPFIBP2, MICOS10-NBL1, ARHGAP45, SORT1, ACTN4, TTLL4, CCNO, CAMK1D, DLG1, AQP3, SLC6A12, TAPBP, CBS, GARNL3, NPHS1, USP6NL, YAP1, ZNF112, TOMM40, APOBEC3G, CTHRC1,
GMDS, H6PD, GOT2, DUSP8, APOL2, SLC43A1, EXT1, CHST5, ZNF790, TERF2, KLHL29, HINFP, KRT5, NEIL2, TSLIG3C, APOC1, TRAM1L1, RGS16, DPY19L3, OR10H1, ST6GAL1, ZNF277, MICAL2, SNAI3, ARHGEF25,
AK8, EGLN2, RRAGD, TRIM34, EMID1, FDFT1, KRT33A, RBL2, LTB, SALL4, RHPN2P1, CCN1, MYH3, GPHN, PARP12, TRIM59, SREBF2, HYAL1, CNOT1, TMEM154, MT1X, NXN, LAT2, S100A8, MYRF,
DNASE1, ACACA, CMTM4, SPAG9, LMO4, DCAF4L1, CSF3, ALKBH6, ATP7B, MAP7, VNN1, MAB21L2, HSD17B8, DOCK9, IL7, SSH3, CRABP2, CLDN12, CD82, KRTAP2-1, C8G, N4BP2L1, SRGAP1, TRIM65, NFKBIE,
RAPGEF1, UNC5B, ZNF780A, AGO4, ADAMTSL3, TXNL4B, TMEM229B, FBP1, NLRP3, SLC28A3, CXCL5, PLAU, HOOK1, STARD10, ENTREP1, FAM184A, LITAF, COL9A2, CARD9, ITPKC, NPAS1, ITGAM, CRBN, NOTCH1, PPP1R14C,
CDK5RAP3, CPD, NUDT17, EPPK1, GPT2, LCP1, ADGRA2, TMC4, ALDH1L2, FAM90A10, DCAF4L2, MITF, RHBDF2, HAGHL, LARP6, QSOX2, ASS1, CHRNB1, SEZ6L2, PCSK4, FBXO32, SERPINB1, ARNT2, DPH1, PCNX1,
BABAM2, LCN2, TRIB3, ZNF507, ACTR1B, MTM1, CTAGE6, MRPS30, ABCA3, GRIN2C, NXPH3, ARID3B, UPF3A, IL15RA, ENPP6, UGCG, TMEM132A, FBXO4, MT2A, SPG11, MDFI, P2RX4, MFNG, P3H3, NR1D2,
CAMTA2, SCG5, PRPF19, HELB, DDR1, CTAGE1, CMTM3, SUPT5H, UTP14C, OR10A6, C1QTNF6, RIPPLY3, AURKC, ADAM11, MICB, EXOSC6, SLC52A1, ZNF260, CCNL1, CTH, MELTF, LUC7L3, FAM90A20, C1QTNF1, TFCP2L1,
GPR162, MFHAS1, JMJD7-PLA2G4B, MAN2B1, EHF, CEMIP, GAB4, LRIG1, MANSC1, GCA, CNTNAP1, LTBP4, ITGB1BP2, ROR1, RHOF, CHST4, QPCT, COCH, AARS1, ABCC4, EGFL7, MAPK11, UACA, SYNGR3, COL27A1,
ZNF585B, SOD2, GPATCH1, GGTLC3, NPAS2, KIF3C, NRG1, FAM90A24, MICAL1, ARRDC1, PTK2, GRB14, WNT5B, EXT2, FBXO17, OPHN1, PRB1, SLCO1B1, FBLIM1, EIF3K, MEX3D, TMEM121, ZNF513, BCAR1, MON1B,
EIF2S2, YWHAE, ATG7, SLCO1B7, HSD17B12, CHAC1, TMCO6, EXPH5, OR10H2, GADD45A, ESPNL, PKP2, CCL2, PLAAT1, TMC6, CSNK2A2, FAM90A2P, MCTP2, VSTM2L, COQ8B, GOLT1A, LCAT, RBMX2, SORL1, EDC4,
GBP2, ADAM8, SPNS3, SCD, IL24, OR2A4, EIF4G3, ITSN2, NFATC3, ARG2, ECHDC2, AUTS2, PRMT7, CTAGE15, NUDT21, ANKRD27, WDR97, SCX, KCNS3, CTAGE4, HMGA2, CFAP300, PRB3, SBSN, TRIM6,
STX7, LIMD2, IGFALS, TUBB2B, BRWD1, UGGT2, CREB1, GRB10, MPZL2, E2F4, YIF1B, LTBP2, KIAA1549L, ZNF449, PODXL2, KRT16, WNT10A, TRIM29, GRAMD1C, ACLY, LTN1, ARSI, MDK, RGS9, PAWR,
SESN2, CSF1R, MAP9, ZSCAN12, VPS28, ENKD1, SIGLEC15, NDRG1, WFDC2, ADGRG6, NUP210, CEP104, FABP6, B4GALNT3, NFKBIB, DEDD2, DTNB, TMEM54, CTC1, NUDT19, PWP2, TSEN54, SREBF1, ZBTB46, MMP14,
BICDL2, CCDC74A, KCTD15, KRT17, ZP3, OCRL, CFAP263, SYNE4, ANKFY1, SLC52A2, TNFRSF14, ZNF585A, SLC6A15, HPRT1, HES2, RAB37, HNRNPUL1, POLG2, CTSB, LGI4, DNAJC21, IL23A, CFAP20, MLLT6, WRAP73,
TDRKH, MRM1, APOBEC3H, FAM167A, CYB5R3, ELMO3, TAFA4, ELAPOR2, TMEM204, TMEFF1, MEGF8, PLXND1, FA2H, HS6ST2, PLEKHF1, CARMIL2, SLC35D2, RAPGEF5, KDF1, GGTLC2, FADD, NOXA1, CTSH, BUB1B-PAK6, CKMT1B,
SLC19A2, FAM221A, SERPINB7, FUT4, MPHOSPH8, RASL11B, FHL1, ARFGAP1, GAL, ATP8A1, TFF2, INAVA, GRAMD1A, GALNT3, TSC22D3, PRSS16, C1QL4, RPSA2, PDAP1, B3GNT3, KLHL12, RPS25, FBXO27, SP100, HMGA1,
ERBB3, PIK3CD, CD9, FAAP24, TNFRSF9, KARS1, HRK, URI1, TPM1, TUFT1, VMAC, BBC3, SSU72, RABGAP1L, KDM4B, ORM2, RDH16, KRT83, BRD3, NPC1, POU5F1B, CHRM2, PTPN3, STEAP1, STAT5A,
FAM90A22, AP2B1, CRYL1, GJB5, LIPE, EPHA2, CAPN12, KCNK6, GEMIN7, FNDC3B, TMEM92, PTK6, COL16A1, HAUS7, FAM222B, UST, ATM, TINAGL1, GGT5, HS3ST1, ZNF23, LAMC2, BATF3, KIF21B, SGPP2,
RHPN1, TMEM147, PIGL, PPIA, OPLAH, PCSK6, SMAP2, SPINT2, CDK19, LRP8, IFNGR2, MICA, RAB32, NEO1, GGT1, LRRC75B, PSENEN, ALS2CL, BAZ2A, RHPN2, ALDH4A1, SRCIN1, FAM90A14, TAF1D, MBP,
ADAT2, USP6, LAMP3, LSS, PRKY, ARHGEF5, MSANTD3-TMEFF1, SERPINA1, METTL16, SMARCD2, MMP15, KRT7, CCDC191, CHRM3, NFE2L3, CLDN7, DNAJA4, VAC14, SAA4, EFHD2, PTPRS, GID4, ELF4, HSD11B1, APOL4,
DTX2, PARP14, SLC29A2, APOBEC3D, NBL1, PHAF1, PDIA5, TRAPPC6A, APOL1, KLRC1, GJB3, PIK3IP1, KRTAP4-1, RGS10, TMEM171, EGFR, FAM78A, ORM1, SP140, DOCK4, PRB4, RELL2, ETS1, MARVELD2, SCARF1,
ARHGAP8, HSD11B2, NANOS1, GRIN2A, CADM1, TTLL1, ZNF780B, FAM90A19, WRNIP1, CEBPG, H3C13, SINHCAF, STAT3, LEMD1, ST6GALNAC5, SOX15, RDM1, FANCF, DLST, CCDC71, CPNE2, TMEM170A, ZBTB10, CRY2, KREMEN2,
TRPV1, CTSS, SLFN5, DCAF7, PLAC1, LONRF1, PIGS, STOML1, ITGAX, TTC9B, STARD4, NPL, COL6A1, EXOSC7, DYSF, TMEM135, DRC3, SLC27A3, LPAR3, MYLIP, CFDP1, BLOC1S5, VLDLR, GJB2, CALCA,
FAM110C, UNC13D, COLEC11, DHCR7, DMKN, RAB3IP, MACF1, DPF3, SLAIN1, CCL5, ITM2C, ADAM15, BMF, SIDT1, MCPH1, USP31, IRF7, TUBGCP3, RHBDD1, ADTRP, INTS11, S100A9, TOM1L1, DLL1, FADS1,
TNC, EFEMP2, MCOLN3, DSP, MARVELD3, PIWIL4, PRX, FAM90A5, LMO2, NRXN2, NECTIN2, TP63, ZNF235, KISS1, SPATC1L, SYCP2L, B3GALT4, GGT3P, SPATA6L, IFNAR1, GPR153, GFOD2, SPINT1, AK2, N4BP1,
GAS6, MNX1, POLR1H, RANBP10, ROBO3, CHST11, TERT, HAUS5, PLEK2, IKBKE, SHROOM3, XRCC1, ITGB2, TAS2R10, ZDHHC13, SLC39A11, FAM90A7, BSPRY, USP36, MAN1A1, GNA15, NT5C, YARS1, BACH2, MBOAT1,
TMEM117, RPS6KL1, CHST7, SUSD1, MMAB, SMIM29, U2AF1L4, CPNE7, COQ10A, RGS14, E2F5, MTHFD2, NFKB2, APPL2, ARHGEF28, LMTK1, ERF, OAF, FRAS1, KLHDC7B, MIA, PML, GALNT18, FAM90A27P, ADAP2,
SDR42E1, ELF3, ACVR2B, H1-0, FLI1, MTUS1, ACTA2, BMP6, GBP5, SH3RF3, SOCS2, PKN1, MIA2, DDX42, RPUSD3, MCAM, FUT8, PDP2, SPATA17, DGKZ, AXL, CHMP4C, FMNL1, ALOX5AP, CFAP74,
KIF6, DDX19B, CYTH4, PXK, KRTAP2-4, HMGCS1, FYRD1, TRPM2, ADGRE2, PRH1, SHMT2, STAP2, COBL, ATP8A2, MED30, CTNNBIP1, CRACR2B, SON, DNAJC12, PDLIM3, ETHE1, AFDN, PDE2A, COG8, MAP4K4,
ACTL10, RAB11FIP4, RIMS2, GARRE1, FERMT3, ARHGDIB, ETV6, FGD6, MYO1C, FGD4, CHST13, RASL10A, FAM90A23, TMEM71, USB1, OSBPL2, SMG9, SLC7A7, MBNL2, GALNT14, DCAF4, OVOL2, MYO1D, OSMR, MAP3K1,
PARD6A, NSDHL, AQP1, FXYD2, GGT2P, RBKS, RSPH1, FEZ1, NAT9, TGIF2, ZNF45, TUBE1, RELB, CHST15, COPZ2, H1-10, ATF7IP2, SFXN4, MFAP2, FAM90A18, PTGIR, TFB1M, BARHL1, PDE11A, MUC16,
TRAPPC9, TMEM91, DNAH14, PDCD2L, MOCS1, ACD, CCDC74B, MOB3B, RNF19B, SYTL1, LLGL2, ROBO4, DUS2, TAF1A, EPS8L2, ROPN1L, PTPN6, TMEM102, FAM117A, CENPV, CHST6, BCL11A, ULK2, HIP1R, STK4,
ACAT1, TMEM25, TRMT11, FAM90A8, ZDHHC9, MED29, HOXB9, NUP58, FBXO25, PAK6, WBP2, TLR2, LSM14A, NRN1L, RASIP1, MREG, SIRT4, DIAPH2, NBR1, JAK3, RRAD, GTPBP2, EPHX2, CD2AP, SLC37A1,
VAMP5, EFNB3, EML2, ZFP1, SH2D5, STEAP1B, OSCAR, ZNF383, SLC27A2, STK10, THAP11, BTN2A3P, LCK, CSNK1G1, SLC1A4, CELF1, SP140L, ASNS, ZNF880, CRISPLD1, ZMIZ2, CMTM1, PALM2AKAP2, ADORA2A, ZNF420,
HOXB13, HAPLN3, TTC9, OR10H5, RND1, PRR13, PAN3, H3C14, BBS2, ATP6V1B2, ALPK1, MGLL, SMURF2, RLN1, KLF13, CEACAM19, SIX4, DAPP1, PRSS22, CDKN1A, KLRC4, C2, TIMM50, CNTNAP2, B3GNT8,
TBXA2R, TNFRSF25, SH2D2A, CCNE1, ANKZF1, KLC4, IRF6, B4GALNT4, TMEM61, MATN4, MEOX1, CFAP65, FBXO34, HEATR6, BTBD8, NFE2L1, RNF144B, KLHL5, RASGRF1, NFKB1, ADGRE5, SYTL3, EDN1, DOCK6, ELL3,
ARAP2, CBY2, AIF1L, CDH3, TXNIP, IL1A, PDCD5, ACBD4, SMPDL3B, ADAM22, SLC7A6OS, BAIAP2L2, PPM1J, PKN3, AK7, TJP3, SNAP23, TNF, MB21D2, SLC15A3, PTPRB, CAMLG
